# multiple system atrophy

Organism: Homo sapiens
Source: Harmonizome dataset GAD Gene-Disease Associations
Set type: disease
Association: gene-disease associations curated from genetic association studies
Measurement: genetic association by data aggregation from genome-wide association and other genetic association studies

OMIM mapping confirmed by DO. [LS]. (Human Disease Ontology, DOID_4752)

Genes (22):
IL6, SERPINA3, CXCL8, ICAM1, IL1A, MSX1, IL10, PPP1R14C, SLC1A4, FMR1, ETV6, MCPH1, EIF4EBP1, GBA1, TNF, SQSTM1, SNCA, ADH7, TGFB1, UCHL1, CYP2D6, IL1B
